Organism: Homo sapiens
Source: miEAA, miRBase Pubmed precursor

microRNAs (1):
hsa-mir-2909

microRNA set: 22504889
